SNAI1 (Homo sapiens): relations recorded in MSigDB transcription factor motif sets

SNAI1 has its expression controlled by HNF4A; IRF1; MEIS1; SPI1; SREBF1.